pancreatic islet
Rattus norvegicus, TISSUES (Jensen lab), knowledge channel; confidence from 1 to 5

Irregular microscopic structures scattered throughout the pancreas and comprising its endocrine part (the endocrine pancreas). In humans, they are composed of at least four types of cells: the alpha cells, which secrete glucagon; the beta cells, which are the most abundant and secrete insulin; the delta cells, which secrete somatostatin; and the PP cells, which secrete pancreatic polypeptide. Degeneration of the beta cells, whose secretion (insulin) is important in carbohydrate metabolism, is the major cause of type I diabetes mellitus.

Identifier: BTO:0000991
Parent terms: part of endocrine pancreas
Aspect: BrendaTissueOBO

Genes annotated directly: confidence 4, UniProtKB-RC (7):
- Abcc8 (ATP binding cassette subfamily C member 8)
- Atp2b1 (ATPase plasma membrane Ca2+ transporting 1)
- Eif2ak3 (eukaryotic translation initiation factor 2 alpha kinase 3)
- Kcnj11 (potassium inwardly-rectifying channel, subfamily J, member 11)
- Kcnj5 (potassium inwardly-rectifying channel, subfamily J, member 5)
- P2rx4 (purinergic receptor P2X 4)
- Ryr2 (ryanodine receptor 2)
